# craniocervical region

Organism: Mus musculus
Source: Alliance of Genome Resources curated wild-type expression
Aspect: anatomical structure
Further genes annotated only to more specific terms: 12801

Genes expressed here (41):
- Bmp2 (bone morphogenetic protein 2): (TS19, RNA in situ) PMID:17066377; (TS17, RNA in situ) PMID:17066377
- Bmp3 (bone morphogenetic protein 3): (TS19, RNA in situ) PMID:17066377
- Bmp4 (bone morphogenetic protein 4): (TS21, RNA in situ) PMID:17066377; (TS19, RNA in situ) PMID:17066377; 3 more
- Bmp5 (bone morphogenetic protein 5): (TS19, RNA in situ) PMID:17066377
- Bmp6 (bone morphogenetic protein 6): (TS19, RNA in situ) PMID:17066377
- Flt4 (FMS-like tyrosine kinase 4): (TS20, RNA in situ) PMID:9012504
- Fzd1 (frizzled class receptor 1): (TS15, RNA in situ) PMID:35831952; (TS17, RNA in situ) PMID:35831952; 1 more
- Fzd10 (frizzled class receptor 10): (TS17, RNA in situ) PMID:35831952; (TS19, RNA in situ) PMID:35831952
- Fzd3 (frizzled class receptor 3): (TS15, RNA in situ) PMID:35831952; (TS17, RNA in situ) PMID:35831952; 1 more
- Fzd4 (frizzled class receptor 4): (TS15, RNA in situ) PMID:35831952; (TS19, RNA in situ) PMID:35831952
- Fzd5 (frizzled class receptor 5): (TS17, RNA in situ) PMID:35831952; (TS19, RNA in situ) PMID:35831952
- Fzd6 (frizzled class receptor 6): (TS17, RNA in situ) PMID:35831952; (TS15, RNA in situ) PMID:35831952; 1 more
- Fzd7 (frizzled class receptor 7): (TS15, RNA in situ) PMID:35831952; (TS17, RNA in situ) PMID:35831952; 1 more
- Fzd8 (frizzled class receptor 8): (TS19, RNA in situ) PMID:35831952; (TS17, RNA in situ) PMID:35831952; 1 more
- Fzd9 (frizzled class receptor 9): (TS15, RNA in situ) PMID:35831952; (TS19, RNA in situ) PMID:35831952; 1 more
- Il2 (interleukin 2): (TS20, RNA in situ) PMID:8547641
- Il2rb (interleukin 2 receptor, beta chain): (TS20, RNA in situ) PMID:8547641
- Mitf (melanogenesis associated transcription factor): (TS19, RNA in situ) PMID:18397875
- Pmel (premelanosome protein): (TS19, RNA in situ) PMID:18397875
- Ppm1g (protein phosphatase 1G (formerly 2C), magnesium-dependent, gamma isoform): (TS20, knock-in reporter) PMID:23723158
- Ptch1 (patched 1): (TS20, RNA in situ) PMID:16968815
- Serpinf1 (serine (or cysteine) peptidase inhibitor, clade F, member 1): (TS17, immunohistochemistry) PMID:31028961
- Twist2 (twist basic helix-loop-helix transcription factor 2): (TS20, RNA in situ) PMID:7589808
- Vegfc (vascular endothelial growth factor C): (TS20, RNA in situ) PMID:9012504
- Wnt10a (WNT family member 10A): (TS19, RNA in situ) PMID:35831952; (TS17, RNA in situ) PMID:35831952
- Wnt10b (WNT family member 10B): (TS19, RNA in situ) PMID:35831952
- Wnt11 (WNT family member 11): (TS17, RNA in situ) PMID:35831952; (TS19, RNA in situ) PMID:35831952
- Wnt16 (WNT family member 16): (TS19, RNA in situ) PMID:35831952
- Wnt2 (WNT family member 2): (TS19, RNA in situ) PMID:35831952; (TS17, RNA in situ) PMID:35831952
- Wnt2b (wingless-type MMTV integration siteWNT): (TS19, RNA in situ) PMID:35831952
- Wnt3 (WNT family member 3): (TS17, RNA in situ) PMID:35831952; (TS19, RNA in situ) PMID:35831952
- Wnt3a (WNT family member 3A): (TS19, RNA in situ) PMID:35831952
- Wnt4 (WNT family member 4): (TS17, RNA in situ) PMID:35831952; (TS19, RNA in situ) PMID:35831952
- Wnt5a (WNT family member 5A): (TS17, RNA in situ) PMID:35831952; (TS19, RNA in situ) PMID:35831952
- Wnt5b (WNT family member 5B): (TS19, RNA in situ) PMID:35831952
- Wnt6 (WNT family member 6): (TS19, RNA in situ) PMID:35831952; (TS17, RNA in situ) PMID:35831952
- Wnt7a (WNT family member 7A): (TS19, RNA in situ) PMID:35831952; (TS17, RNA in situ) PMID:35831952
- Wnt7b (WNT family member 7B): (TS19, RNA in situ) PMID:35831952
- Wnt8a (WNT family member 8A): (TS19, RNA in situ) PMID:35831952
- Wnt9a (WNT family member 9A): (TS19, RNA in situ) PMID:35831952
- Wnt9b (WNT family member 9B): (TS17, RNA in situ) PMID:35831952; (TS19, RNA in situ) PMID:35831952

Identifier: EMAPA:36867
Parent terms: is a body region
Child terms with annotated genes: head (12839); neck (27); cranium bone primordium (1070); craniocervical region bone (2378); craniocervical region muscle (245)
